microRNA set: carnitine O-acetyltransferase activity (GO:0004092)
Species: Homo sapiens
Database: miEAA, GO Annotations indirect mature

microRNAs (1):
hsa-miR-155-5p
